Organism: Homo sapiens
Source: GenCC gene-disease validity submissions

Genes (2):
- GABRB3 (gamma-aminobutyric acid type A receptor subunit beta3): supportive (autosomal dominant, Orphanet) PMID:18514161
- CACNA1H (calcium voltage-gated channel subunit alpha1 H): supportive (autosomal dominant, Orphanet) PMID:12891677

Disease: childhood absence epilepsy
Identifier: MONDO:0010826
